PDGFB (Homo sapiens): relations recorded in curated interaction databases

PDGFB interacts with A2M (HPRD) [PMID 10681572]; ADGRV1 (IntAct/BioGRID) [PMID 28514442, 33961781]; ADIPOQ (BioGRID) [PMID 12070119]; ART1 (HPRD) [PMID 11498506]; BCCIP (IntAct/BioGRID) [PMID 32296183]; BMS1 (IntAct/BioGRID) [PMID 28514442, 33961781]; BRIX1 (IntAct/BioGRID) [PMID 28514442, 33961781]; BUD13 (IntAct/BioGRID) [PMID 28514442]; C1QBP (IntAct/BioGRID) [PMID 28514442, 33961781]; CEBPZ (IntAct/BioGRID) [PMID 28514442, 33961781]; COL1A1 (BioGRID/HPRD) [PMID 8900172, 10446987]; COL1A2 (BioGRID) [PMID 8900172]; COL2A1 (BioGRID) [PMID 8900172]; COL3A1 (BioGRID) [PMID 8900172]; COL4A1 (BioGRID) [PMID 8900172]; COL5A1 (BioGRID) [PMID 8900172]; COL6A1 (BioGRID) [PMID 8900172]; DDX54 (IntAct/BioGRID) [PMID 28514442, 33961781]; DHX30 (IntAct/BioGRID) [PMID 28514442]; DHX36 (BioGRID) [PMID 33961781]; DKC1 (IntAct/BioGRID) [PMID 28514442, 33961781]; EBNA1BP2 (IntAct/BioGRID) [PMID 28514442, 33961781]; FAT1 (IntAct/BioGRID) [PMID 28514442, 33961781]; FAT3 (IntAct/BioGRID) [PMID 28514442, 33961781]; FAT4 (IntAct/BioGRID) [PMID 28514442].
PDGFB interacts with FBXO7 (BioGRID) [PMID 27503909]; FREM2 (IntAct/BioGRID) [PMID 28514442, 33961781]; FTSJ3 (BioGRID) [PMID 33961781]; GLYR1 (IntAct/BioGRID) [PMID 28514442]; GNL2 (IntAct/BioGRID) [PMID 28514442]; HNRNPC (HPRD) [PMID 10409733]; HRAS (HPRD) [PMID 10485711]; HSPG2 (BioGRID/HPRD) [PMID 9692901]; KRI1 (IntAct/BioGRID) [PMID 28514442]; LRP1 (BioGRID/HPRD) [PMID 11854294]; LYVE1 (BioGRID) [PMID 7829517]; MALSU1 (IntAct/BioGRID) [PMID 28514442, 33961781]; MDFI (IntAct/BioGRID) [PMID 19060904]; MDM2 (IntAct/BioGRID) [PMID 28514442, 33961781]; MRPL13 (IntAct/BioGRID) [PMID 28514442]; MRPL27 (IntAct/BioGRID) [PMID 28514442]; MRPL30 (IntAct/BioGRID) [PMID 28514442, 33961781]; MRPL45 (IntAct/BioGRID) [PMID 28514442]; MRPL47 (IntAct/BioGRID) [PMID 28514442, 33961781]; MRPL50 (BioGRID) [PMID 33961781]; MRPL51 (IntAct/BioGRID) [PMID 28514442, 33961781]; MRPS18C (IntAct/BioGRID) [PMID 28514442, 33961781]; MRPS24 (IntAct/BioGRID) [PMID 28514442, 33961781]; MRPS27 (BioGRID) [PMID 33961781]; MRPS31 (IntAct/BioGRID) [PMID 28514442, 33961781].
PDGFB interacts with MRPS33 (IntAct/BioGRID) [PMID 28514442, 33961781]; MRPS35 (IntAct/BioGRID) [PMID 28514442, 33961781]; MRPS5 (IntAct/BioGRID) [PMID 28514442, 33961781]; MRPS9 (IntAct/BioGRID) [PMID 28514442, 33961781]; MYBBP1A (IntAct/BioGRID) [PMID 28514442]; MYCBP2 (IntAct/BioGRID) [PMID 28514442, 33961781]; NKAPD1 (IntAct/BioGRID) [PMID 28514442]; NOC2L (IntAct/BioGRID) [PMID 28514442, 33961781]; NOC3L (IntAct/BioGRID) [PMID 28514442, 33961781]; NOC4L (IntAct/BioGRID) [PMID 28514442, 33961781]; NOP53 (IntAct/BioGRID) [PMID 28514442, 33961781]; NRP1 (BioGRID) [PMID 16847823, 20577048]; NSA2 (IntAct/BioGRID) [PMID 28514442, 33961781]; PDAP1 (BioGRID/HPRD) [PMID 8780057]; PDGFA (IntAct) [PMID 7679113]; PDGFRA (IntAct/DIP/BioGRID/HPRD) [PMID 2544881, 7679113, 9677323, 10806482, 11297552, 15767546 and 1 more]; PDGFRB (IntAct/DIP/BioGRID/HPRD) [PMID 7679113, 10806482, 11297552, 11903042, 17470632, 17981115 and 3 more]; PIK3R1 (BioGRID) [PMID 1372091]; PPAN (IntAct/BioGRID) [PMID 28514442]; PTCD3 (IntAct/BioGRID) [PMID 28514442, 33961781]; PUM3 (IntAct/BioGRID) [PMID 28514442, 33961781]; RBM28 (IntAct/BioGRID) [PMID 28514442, 33961781]; RBM34 (IntAct/BioGRID) [PMID 28514442]; RPF2 (IntAct/BioGRID) [PMID 28514442, 33961781]; RPL15 (IntAct/BioGRID) [PMID 28514442, 33961781].
PDGFB interacts with RPL26L1 (IntAct/BioGRID) [PMID 28514442, 33961781]; RPL36AL (IntAct/BioGRID) [PMID 28514442, 33961781]; RPS15 (IntAct/BioGRID) [PMID 28514442, 33961781]; RPS3 (IntAct/BioGRID) [PMID 28514442]; RRP12 (IntAct/BioGRID) [PMID 28514442]; SOCS1 (BioGRID) [PMID 29991678]; SPARC (BioGRID) [PMID 1311092]; SRRM1 (IntAct/BioGRID) [PMID 28514442, 33961781]; TAF1C (BioGRID) [PMID 33961781]; TEX10 (IntAct/BioGRID) [PMID 28514442, 33961781]; THBS1 (BioGRID/HPRD) [PMID 9334164]; UTP23 (IntAct/BioGRID) [PMID 28514442]; UTP3 (IntAct/BioGRID) [PMID 28514442]; VEGFA (IntAct) [PMID 17470632]; ZC3H4 (IntAct/BioGRID) [PMID 28514442].
PDGFB is in a complex with PDGFA (IntAct) [PMID 14681455, 15207811]; PDGFRA (IntAct) [PMID 11331882, 14681455, 15207811]; PDGFRB (IntAct/CORUM) [PMID 7679113, 11331882, 14681455, 15207811, 18483217].